# ABalappa

Organism: Caenorhabditis elegans
Source: Alliance of Genome Resources curated wild-type expression

embryonic cell

Genes expressed here (3):
- egl-18 (Putative transcription factor egl-18): (Nematoda Life Stage, in situ reporter) PMID:11532911
- elt-6 (Transcription factor elt-6): (Nematoda Life Stage, in situ reporter) PMID:11532911
- hlh-2 (Helix-loop-helix protein hlh-2): (Nematoda Life Stage, immunohistochemistry) PMID:9187144

Identifier: WBbt:0006157
Parent terms: is a embryonic cell
